Gene list: GOMF_PEROXIREDOXIN_ACTIVITY
Species: Homo sapiens
Database: MSigDB 2026.2.Hs, GO molecular function
Description: peroxiredoxin activity
Exact source: GO:0051920

Members (9):
- SELENOF (selenoprotein F)
- PRDX5 (peroxiredoxin 5)
- PRDX4 (peroxiredoxin 4)
- PRDX3 (peroxiredoxin 3)
- PRDX2 (peroxiredoxin 2)
- GPX5 (glutathione peroxidase 5)
- PRDX6 (peroxiredoxin 6)
- PARK7 (Parkinsonism associated deglycase)
- PRDX1 (peroxiredoxin 1)
